Organism: Homo sapiens
Source: Probes & Drugs

Targets (10):
- AMPC: biochemical pActivity 5.05
- CCNA1 (cyclin A1): biochemical pActivity 4.19
- CCNA2 (cyclin A2): biochemical pActivity 4.19
- CCNT1 (cyclin T1): biochemical pActivity 6.21
- CDK2 (cyclin dependent kinase 2): biochemical pActivity 4.19
- CDK9 (cyclin dependent kinase 9): biochemical pActivity 6.21
- CSNK2A1 (casein kinase 2 alpha 1): inhibitor; biochemical pActivity 5.12
- CSNK2A2 (casein kinase 2 alpha 2): biochemical pActivity 4.64
- CSNK2B (casein kinase 2 beta): biochemical pActivity 4.89
- DYRK1A (dual specificity tyrosine phosphorylation regulated kinase 1A): biochemical pActivity 5.42

Compound: Dichlororibofuranosylbenzimidazole
